# dendrite membrane (GO:0032590)

Organism: Caenorhabditis elegans
Source: WormEnrichr library GO Cellular Component AutoRIF Predicted zscore
Set type: genes predicted for the term from their co-expression with genes already linked to it

Genes (200):
abts-3 acy-1 aex-3 agr-1 apa-2 apt-9 arcp-1 atgp-1 B0198.3 bam-2 bug-1 C11E4.6 C26D10.6 C29H12.6 C35E7.4 cab-1 ccb-1 cdh-1 cdka-1 cest-19 cfi-1 cha-1 che-12 che-2 che-3
cla-1 clh-2 clip-1 cmk-1 cpna-5 ctbp-1 cutl-26 daf-19 ddr-2 dep-1 dgk-1 dgk-5 DH11.5 dmsr-8 dop-5 dyn-1 egl-19 egl-2 egl-30 egl-8 exc-5 exc-7 exp-2 F07A5.4 F10E7.9
F10G8.8 F25F8.1 F28E10.1 F32B5.7 F42C5.9 F54E4.3 F54G2.1 fln-2 fmi-1 fmil-1 frm-3 frm-8 gar-2 gbb-1 gbb-2 gfrl-1 glc-3 glr-1 gogo-1 gpa-7 gpr-158 H10E21.5 H11E01.3 hif-1 hlb-1
ida-1 ilcr-1 inx-1 jac-1 jip-1 jnk-1 jph-1 K05F1.6 K09F5.6 kcnl-1 kcnl-3 kin-29 klc-2 klp-4 lad-2 ldb-1 lev-10 lgc-39 lge-1 lim-4 lim-9 lin-14 lin-2 lin-59 lntl-1
lrch-1 madd-2 madd-4 magi-1 mapk-15 marc-5 max-1 mfsd-6 mig-39 miz-1 mpz-1 nca-2 ncam-1 nep-11 nep-21 nhr-1 nlr-1 nrx-1 olrn-1 pde-1 pde-4 pghm-1 pitp-1 plc-1 plx-2
ptl-1 ptp-1 ptp-3 ptr-5 qui-1 rbf-1 rgs-6 rhgf-1 rig-1 rig-3 rpm-1 rpy-1 rrc-1 sad-1 shn-1 sipa-1 slo-1 slo-2 sma-9 sol-1 spc-1 spv-1 stn-1 syd-1 syd-9
syg-1 syg-2 T13H5.1 T28D6.4 T28D6.5 tag-180 tag-278 tax-6 tbc-16 tbc-7 tpa-1 trk-1 twk-2 tyra-3 ubc-17 unc-1 unc-10 unc-103 unc-104 unc-115 unc-13 unc-14 unc-16 unc-18 unc-2
unc-36 unc-41 unc-43 unc-44 unc-53 unc-7 unc-70 unc-73 unc-79 unc-80 unc-86 unc-9 vab-3 W03G11.4 Y43F8C.3 Y54G2A.26 Y64G10A.7 Y73F8A.5 Y9C2UA.1 zag-1 zfh-2 zfp-1 ZK265.7 ZK287.1 zoo-1
